# regulation of respiratory burst

Organism: Bos taurus
Source: Gene Ontology annotations
Aspect: biological process
Evidence codes: IEA electronic annotation

Any process that modulates the rate frequency or extent of a phase of elevated metabolic activity, during which oxygen consumption increases; this leads to the production, by an NADH dependent system, of hydrogen peroxide (H2O2), superoxide anions and hydroxyl radicals.

Genes annotated directly (2):
- NOXA1 (NADPH oxidase activator 1): involved in, IEA
- RAC1 (Rac family small GTPase 1): involved in, IEA

Further genes annotated to more specific terms (4):
CAMK1D CLEC7A GRN LBP

Identifier: GO:0060263
Parent terms: is a regulation of metabolic process
Regulates: regulates respiratory burst
Child terms with annotated genes: regulation of respiratory burst involved in inflammatory response (2); positive regulation of respiratory burst (3); negative regulation of respiratory burst (1)
